Xanthobacter versatilis: curated Gene Ontology annotations
Source: UniProt-GOA
Evidence codes: EXP inferred from experiment; IDA direct assay; ISS sequence or structural similarity

2-(R)-hydroxypropyl-CoM dehydrogenase activity (molecular function, GO:0050574)
- xecD1 (2-(R)-hydroxypropyl-CoM dehydrogenase): enables, EXP PMID:15157110; enables, EXP PMID:20302306; enables, EXP PMID:11851420

2-(S)-hydroxypropyl-CoM dehydrogenase activity (molecular function, GO:0050575)
- xecE1 (2-(S)-hydroxypropyl-CoM dehydrogenase 1): enables, EXP PMID:10411892; enables, EXP PMID:20302306
- xecE3 (2-(S)-hydroxypropyl-CoM dehydrogenase 3): enables, EXP PMID:20302306

2-hydroxypropyl-CoM lyase activity (molecular function, GO:0050555)
- xecA1 (2-hydroxypropyl-CoM lyase): enables, EXP PMID:10411892; enables, EXP PMID:11939797

2-oxopropyl-CoM reductase (carboxylating) activity (molecular function, GO:0050628)
- xecC (2-oxopropyl-CoM reductase, carboxylating): enables, EXP PMID:10411892

acetone carboxylase activity (molecular function, GO:0018710)
- acxA (Acetone carboxylase beta subunit): enables, IDA PMID:9237998
- acxB (Acetone carboxylase alpha subunit): enables, IDA PMID:9237998
- acxC (Acetone carboxylase gamma subunit): enables, IDA PMID:9237998

alkene monooxygenase activity (molecular function, GO:0018645)
- xamoA (Alkene monooxygenase system, oxygenase component subunit alpha): enables, EXP PMID:9312093; enables, EXP PMID:1444418
- xamoE (Alkene monooxygenase system, oxygenase component subunit beta): enables, EXP PMID:9312093; enables, EXP PMID:1444418
- xamoB (Alkene monooxygenase system, oxygenase component subunit gamma): enables, EXP PMID:1444418; enables, EXP PMID:9312093

cobalamin binding (molecular function, GO:0031419)
- Xaut_5044 (Pivalyl-CoA mutase small subunit): enables, IDA PMID:26134562

ferredoxin-NAD+ reductase activity (molecular function, GO:0008860)
- xamoF (Alkene monooxygenase system, ferredoxin--NAD(+) reductase component): enables, EXP PMID:9312093

glycerol kinase activity (molecular function, GO:0004370)
- glpK (Glycerol kinase): enables, ISS

pivalyl-CoA mutase activity (molecular function, GO:0034784)
- Xaut_5043 (Pivalyl-CoA mutase large subunit): enables, IDA PMID:26134562
- Xaut_5044: enables, IDA PMID:26134562

acyl-CoA metabolic process (biological process, GO:0006637)
- Xaut_5043: involved in, IDA PMID:26134562
- Xaut_5044: involved in, IDA PMID:26134562

cellular detoxification of acetone (biological process, GO:0140977)
- acxA: involved in, IDA PMID:9237998
- acxB: involved in, IDA PMID:9237998
- acxC: involved in, IDA PMID:9237998

glycerol metabolic process (biological process, GO:0006071)
- glpK: involved in, ISS
